Transcription factor: SALL1 (spalt like transcription factor 1)
Species: Homo sapiens
Database: ChEA3 tissue library, ovary
Content: genes co-expressed with the factor in samples of this tissue

Co-expressed genes (300):
NAT8, ACMSD, KLB, TYRO3P, C5, LA16C-60G3.8, RP11-21I4.3, RPS23P3, RP11-351I21.7, ARSL, AMIGO2, DNMT3B, DMGDH, CYP2C60P, UGT2B26P, MTND4P20, ZRSR2P1, PPP1R3C, CTD-2593A12.4, MTND1P29, PPP1R1A, RP3-437C15.1, RP11-457K10.2, PTMAP6, OR5AP2,
SYT14P1, FAM90A22, RP11-795H16.2, RP11-420H19.2, AC006116.22, PDLIM1P4, RP11-687F6.4, ACAD11, RP11-894J14.5, WI2-89927D4.1, C2orf72, ZIC2, ST13P20, MAPK6P4, KIF12, SDCBPP1, RPL22P11, RNF5P1, HMGB3P27, DNAJC17, TRBV5-2, EPHX2, SULT1C2P2, KLKB1, CTD-2013N17.1,
AMER3, RP11-266K4.1, RPSAP36, HSP90AB7P, NMNAT1P5, RPL23AP81, KLHL38, RP11-813N20.2, FRG2, FAM184A, ACR, RP11-271C24.3, CTD-2623N2.3, RP11-185N2.1, MYL6BP1, RDH8, AGPAT4, TRBVA, FMO8P, CPQ, F11, MTND5P28, POU5F1, UPB1, RPL19P18,
RP11-314A15.2, AC005822.1, RP11-357G3.2, CTAGE9, NANOGP1, C19orf18, GET1P1, RPS6P2, BANF2, APOF, RP11-132A1.6, RP11-1072C15.7, RP11-2H8.4, LECT2, RP11-334E6.2, SMIM8, PZP, RP11-241F15.9, LARP7, GLIPR1L1, SAA4, LRRN4CL, AC073264.10, AC006427.2, RPL5P14,
KLHDC7A, HAO1, SYT14, NPC1L1, GOLGA2P3Y, SGK2, MSX1, HSPE1P10, DPPA2P4, NUP85, TM6SF2, CTD-2012J19.1, F9, RP11-535M15.2, HSPD1P9, FMNL2, HJV, SNX25P1, ABHD3, AGXT2, AC005251.3, PRODH2, OR2A2, UROC1, PKLR,
RBPMS, CRMP1, AC012512.1, GTF2IP6, CER1, PTPRZ1, FRG2C, NPM1P6, FAM149A, EDA, STMN4, APOM, C8A, GBP7, IPMKP1, ABCG5, ALG1L6P, HABP2, ARHGAP42P4, LTV1P1, VAT1L, CPT1B, RBP5, APCS, HAPLN4,
GIP, NAT2, MTCO2P32, OR5BA1P, SLC24A2, SLC17A2, PHKA1P1, APOC1P1, PADI1, HES3, SERPINA4, LIN28A, PROC, DPYS, RP11-734C14.2, ADH6, VN1R46P, SETP9, PFKFB4, FAM47E-STBD1, SYT9, RP11-196I18.3, AKR1C4, GLYAT, FETUB,
HSD17B13, CCND2P1, RP11-346M5.1, PAXIP1, AC007325.2, TNPO1P1, SEPHS1P1, FYTTD1P1, FAM53A, AC004945.1, HPD, RBM44, CPB2, GPLD1, CGNL1, HLA-T, QRICH2, RDH16, TMEM132D, ZKSCAN8P2, CCNG2P1, LTO1P1, CLDN2, TBC1D20, RP11-356M20.1,
KCNJ16, PAH, SLC10A1, AC132008.1, AMDHD1, RP11-640N20.9, BHMT, NKAP, GFAP, SERPINA1, SEMA4B, PRTG, MOGAT2, APOA4, COX5BP2, ADCY6, MTARC2, PCDHGB6, MFAP3L, AMBP, CLDN17, CCT8P1, ALDH4A1, PARP16, RP11-668G10.2,
CLTA, C6, SULT2A1, CYP4F2, CENPV, RP11-404G16.2, SULT1C2, RP11-392E22.5, CYP2C8, GPD1, ELOA3BP, GGNBP2, PPIAP26, TF, TBX15, UBE2Q2P10, G6PC1, POGLUT2P1, F10, RP5-1121H13.1, FGFR4, HKDC1, ADH1A, ITGA3, ANXA4,
CHRND, HPR, BLMH, REDIC1, SERPINA6, GC, SLC28A1, ESRRAP2, BRAFP1, ECHDC2, ARG1, HSD17B6, AFM, RP11-690C23.5, RIMKLA, FGA, CTA-313A17.3, IFITM10, BHMT2, SLC30A10, PIPOX, POC5, SP1, TUBB2B, DRC3,
FXYD6-FXYD2, NLRP8, ABCG8, FMO3, GLS2, PKD1L2, ASB9, RP11-46A10.6, GPRC5C, RP11-486M3.3, NPHP1, KNDC1, RBP4, APOC1, MTND5P32, NKAIN4, ITIH4, C9, OTX2, ACOX2, RP11-438N5.2, SLC38A4, PON1, TTR, ITIH1
